Compound: PD181025
Species: Homo sapiens
Database: Probes & Drugs

Targets (7):
- GABRA1 (gamma-aminobutyric acid type A receptor subunit alpha1): cellular pActivity 6.61
- GABRA2 (gamma-aminobutyric acid type A receptor subunit alpha2): cellular pActivity 6.09
- GABRA3 (gamma-aminobutyric acid type A receptor subunit alpha3): cellular pActivity 6.07
- GABRA5 (gamma-aminobutyric acid type A receptor subunit alpha5): cellular pActivity 5.0
- GABRA6 (gamma-aminobutyric acid type A receptor subunit alpha6): cellular pActivity 5.0
- GABRB3 (gamma-aminobutyric acid type A receptor subunit beta3): cellular pActivity 6.09
- GABRG2 (gamma-aminobutyric acid type A receptor subunit gamma2): cellular pActivity 6.09
